Therapeutic Target Database, literature-reported target

Drugs by highest clinical status
Investigative: [3H]resolvin E1 (agonist)

Function: Receptor for the chemoattractant adipokine chemerin/RARRES2 and for the omega-3 fatty acid derived molecule resolvin E1. Interaction with RARRES2 induces activation of intracellular signaling molecules, such as SKY, MAPK1/3 (ERK1/2), MAPK14/P38MAPK and PI3K leading to multifunctional effects, like, reduction of immune responses, enhancing of adipogenesis and angionesis. Resolvin E1 down-regulates cytokine production in macrophages by reducing the activation of MAPK1/3 (ERK1/2) and NF-kappa-B. Positively regulates adipogenesis and adipocyte metabolism. Acts as a coreceptor for several SIV strains (SIVMAC316, SIVMAC239, SIVMACL7E-FR and SIVSM62A), as well as a primary HIV-1 strain (92UG024-2).
Synonyms: G-protein coupled receptor DEZ; G-protein coupled receptor ChemR23; DEZ; Chemokine-like receptor 1; CHEMR23
Gene: CMKLR1
Target: Chemerin receptor (CMKLR1)
